# priapism

Organism: Xenopus laevis
Source: Alliance of Genome Resources disease annotations
Evidence codes: IEA electronic annotation

A peripheral vascular disease characterized by blood trapped in the penis that is unable to drain.

Associated genes (2):
- f13a1.L (coagulation factor XIII, A1 polypeptide L homeolog): implicated via orthology, IEA based on F13A1 (Hsa)
- f13a1.S (coagulation factor XIII, A1 polypeptide S homeolog): implicated via orthology, IEA based on F13A1 (Hsa)

Identifier: DOID:9286
Synonyms: mentulagra; priapisms
Parent terms: is a penile disease; is a peripheral vascular disease
